Relations of Homo sapiens CHEK2 in curated interaction databases, through Pathway Commons

CHEK2 interacts with AATF (IntAct/BioGRID/HPRD) [PMID 17157788]; ACTR2 (IntAct/BioGRID) [PMID 34591612]; ADISSP (BioGRID) [PMID 35831314]; AP1B1 (IntAct/BioGRID) [PMID 23178491]; APP (BioGRID) [PMID 21832049]; ARHGAP1 (IntAct/BioGRID) [PMID 21988832]; ASF1A (HPRD) [PMID 11172707]; ASF1B (BioGRID) [PMID 35831314]; ATM (BIND/BioGRID/HPRD) [PMID 10713094, 10744722, 10973490, 11901158, 15064416, 15790808 and 1 more]; ATMIN (BIND) [PMID 15933716]; ATR (BioGRID/HPRD) [PMID 10973490, 11715017, 17035231]; BAALC (IntAct/BioGRID) [PMID 25640309]; BAP1 (BioGRID) [PMID 34591877]; BEX1 (IntAct/BioGRID) [PMID 25640309]; BRCA1 (BIND/IntAct/BioGRID/HPRD) [PMID 10724175, 12049740, 12438214, 17380128, 17525332, 18804494 and 2 more]; BRCA2 (BioGRID) [PMID 14623252, 17525332, 18317453]; BUB3 (IntAct/BioGRID) [PMID 23178491]; CACNG2 (BioGRID) [PMID 33961781]; CALM1 (BioGRID) [PMID 33901880]; CALM2 (BioGRID) [PMID 33901880]; CALM3 (BioGRID) [PMID 33901880]; CCAR2 (BioGRID) [PMID 25361978]; CCL5 (IntAct/BioGRID) [PMID 25640309]; CDC25A (IntAct/BioGRID/HPRD) [PMID 10724175, 11298456, 12676583, 12759351, 14559997, 18480045]; CDC25C (BioGRID/HPRD) [PMID 10557092, 10744722, 11053450, 11438675, 12024051, 12402044 and 8 more].
CHEK2 interacts with CDH12 (BioGRID) [PMID 33961781]; CDH13 (IntAct/BioGRID) [PMID 25640309]; CDK11A (IntAct) [PMID 23178491]; CDK11B (BioGRID) [PMID 23178491]; CDK5RAP3 (BioGRID) [PMID 19223857]; CDKN1A (BioGRID) [PMID 12897801]; CHAF1B (BioGRID) [PMID 35831314]; CHEK1 (HPRD) [PMID 15647386]; CIC (BioGRID) [PMID 29844126]; CNTN2 (BioGRID) [PMID 15107832]; CSNK2A1 (IntAct/BioGRID) [PMID 23178491]; CSNK2A2 (IntAct/BioGRID) [PMID 23178491]; CSNK2B (BIND/IntAct/BioGRID) [PMID 15940255, 32707033]; CTBP1 (BioGRID) [PMID 36688959]; CUL1 (BioGRID) [PMID 23109433]; CUL4A (BioGRID) [PMID 23109433]; CYP17A1 (IntAct/BioGRID) [PMID 25640309]; DAPK3 (BioGRID) [PMID 15001356]; DARS1 (IntAct/BioGRID) [PMID 34591612]; DCAF13 (IntAct/BioGRID) [PMID 34591612]; DCLRE1C (IntAct/BioGRID) [PMID 32707033]; DHX9 (IntAct/BioGRID) [PMID 23178491]; DIRAS3 (IntAct/BioGRID) [PMID 25640309]; DVL2 (BioGRID) [PMID 36398662]; E2F1 (HPRD) [PMID 12717439].
CHEK2 interacts with EEF1AKMT3 (BioGRID) [PMID 33961781]; EEF1D (IntAct/BioGRID) [PMID 23178491]; EEF1G (IntAct/BioGRID) [PMID 23178491]; EFTUD2 (IntAct/BioGRID) [PMID 23178491]; EIF3A (IntAct/BioGRID) [PMID 23178491]; ELAVL1 (BioGRID) [PMID 17317627, 19322201]; ENO1 (IntAct/BioGRID) [PMID 25640309]; EPB41 (IntAct/BioGRID) [PMID 32707033]; ERCC6 (HPRD) [PMID 9450932]; FARSA (IntAct/BioGRID) [PMID 23178491]; FBXO22 (IntAct/BioGRID) [PMID 23178491]; FHL1 (BioGRID) [PMID 28094252]; FHL2 (BioGRID) [PMID 28094252]; FHL3 (BioGRID) [PMID 28094252]; FIS1 (BioGRID) [PMID 36736316]; FKBP4 (IntAct/BioGRID) [PMID 23178491]; FOS (IntAct/BioGRID) [PMID 25609649]; FOXK1 (IntAct/BioGRID) [PMID 25609649]; FOXK2 (IntAct/BioGRID) [PMID 25609649]; FOXM1 (BioGRID) [PMID 17101782]; GINS2 (IntAct/BioGRID) [PMID 17525332]; GNAS (IntAct/BioGRID) [PMID 25640309]; GPATCH4 (IntAct/BioGRID) [PMID 34591612]; GPR182 (BioGRID) [PMID 33961781]; GTF2I (IntAct/BioGRID) [PMID 23178491].
CHEK2 interacts with HEATR6 (IntAct/BioGRID) [PMID 34591612]; HLA-C (BioGRID) [PMID 33961781]; HMGN1 (IntAct/BioGRID) [PMID 25640309]; HNF4A (BIND) [PMID 14988562]; HNRNPAB (IntAct/BioGRID) [PMID 23178491]; HNRNPK (IntAct/BioGRID) [PMID 23178491]; HNRNPU (IntAct/BioGRID) [PMID 23178491]; HOXC6 (IntAct/BioGRID) [PMID 25640309]; IL24 (IntAct/BioGRID) [PMID 25640309]; ILKAP (BioGRID) [PMID 26344197]; ITIH5 (IntAct/BioGRID) [PMID 25640309]; KAT2B (BioGRID) [PMID 19176998]; KLK7 (IntAct/BioGRID) [PMID 25640309]; KLK9 (IntAct/BioGRID) [PMID 25640309]; KLRB1 (BioGRID) [PMID 33961781]; KLRC1 (BioGRID) [PMID 33961781]; KLRD1 (BioGRID) [PMID 33961781]; KPNA2 (IntAct/BioGRID/HPRD) [PMID 12909615, 23178491]; KPNB1 (IntAct/BioGRID) [PMID 23178491]; LATS2 (BioGRID) [PMID 21118956]; LMNB1 (IntAct/BioGRID) [PMID 23178491]; LMO1 (BioGRID) [PMID 28094252]; LMO2 (BioGRID) [PMID 28094252]; LMO3 (BioGRID) [PMID 28094252]; LRATD2 (IntAct/BioGRID) [PMID 25640309].
CHEK2 interacts with LRRC8A (IntAct/BioGRID) [PMID 23178491]; LY86 (BioGRID) [PMID 33961781]; LYPD3 (IntAct/BioGRID) [PMID 25640309]; MAPK1 (BioGRID) [PMID 26344197]; MAPK3 (BioGRID) [PMID 26344197]; MAPT (BioGRID) [PMID 20159774]; MCM3 (IntAct/BioGRID) [PMID 23178491]; MCM5 (IntAct/BioGRID) [PMID 23178491]; MCM7 (IntAct/BioGRID) [PMID 23178491]; MDC1 (BioGRID/HPRD) [PMID 12475977, 12607004]; MDM2 (IntAct/BioGRID/HPRD) [PMID 15862297, 16943424, 19176998]; MDM4 (BioGRID/HPRD) [PMID 16163388]; MED1 (BioGRID) [PMID 28430840]; MKI67 (IntAct/BioGRID) [PMID 34591612]; MPRIP (IntAct/BioGRID) [PMID 34591612]; MRC1 (HPRD) [PMID 11715017]; MSH2 (BioGRID/HPRD) [PMID 12447371, 15647386]; MUS81 (BioGRID/HPRD) [PMID 11741546]; MXI1 (BioGRID) [PMID 29507620]; MYBBP1A (IntAct/BioGRID) [PMID 23178491]; MYH10 (IntAct/BioGRID) [PMID 34591612]; MYO1B (IntAct/BioGRID) [PMID 34591612]; MYO5B (IntAct/BioGRID) [PMID 34591612]; MYO6 (IntAct/BioGRID) [PMID 34591612]; NASP (BioGRID) [PMID 35831314].
CHEK2 interacts with NBN (IntAct/HPRD) [PMID 11438675]; NFKB1 (BioGRID) [PMID 21466675]; NONO (IntAct/BioGRID) [PMID 23178491]; NR4A1 (BioGRID) [PMID 21988832]; NSD3 (IntAct/BioGRID) [PMID 25640309]; P2RY8 (BioGRID) [PMID 33961781]; PAICS (IntAct/BioGRID) [PMID 23178491]; PCBP1 (IntAct/BioGRID) [PMID 23178491]; PCBP2 (IntAct/BioGRID) [PMID 23178491]; PER3 (IntAct/BioGRID) [PMID 21070773]; PKM (IntAct/BioGRID) [PMID 23178491, 24606918]; PLEKHA4 (BioGRID) [PMID 31091453]; PLK1 (IntAct/DIP/BioGRID/HPRD) [PMID 12493754, 18948271, 20126263]; PLK3 (BioGRID/HPRD) [PMID 12242661, 12548019, 16481012]; PML (BioGRID) [PMID 12402044]; POLR1G (IntAct/BioGRID) [PMID 34591612]; POLR2L (IntAct/BioGRID) [PMID 21988832]; PPM1D (BioGRID) [PMID 16311512, 28027003]; PPM1G (IntAct/BioGRID) [PMID 23178491, 34591612]; PPP1R12A (BioGRID) [PMID 31416392]; PPP2CA (IntAct/BioGRID) [PMID 15380617, 16596250, 23178491, 26083323]; PPP2R1A (IntAct/BioGRID) [PMID 15380617, 23178491]; PPP2R2A (HPRD) [PMID 15380617]; PPP2R2B (BioGRID/HPRD) [PMID 15380617, 16596250]; PPP2R5A (IntAct/BioGRID/HPRD) [PMID 15380617, 37219487].
CHEK2 interacts with PPP2R5B (IntAct/BioGRID/HPRD) [PMID 15380617]; PPP2R5C (IntAct/BioGRID/HPRD) [PMID 15380617, 23178491]; PPP2R5D (IntAct/BioGRID/HPRD) [PMID 15380617]; PPP2R5E (IntAct/BioGRID/HPRD) [PMID 15380617]; PRDM14 (IntAct/BioGRID) [PMID 25640309]; PRKDC (BioGRID) [PMID 10713094, 15668230, 17171639]; PRKN (BioGRID) [PMID 35256949, 35509820]; PRMT2 (IntAct/BioGRID) [PMID 25640309]; PRPF40A (IntAct/BioGRID) [PMID 23178491]; PSMC3IP (IntAct/BioGRID) [PMID 25640309]; PSME3 (BioGRID) [PMID 19556897, 25361978]; PUF60 (IntAct/BioGRID) [PMID 23178491]; PWP1 (IntAct/BioGRID) [PMID 34591612]; RAB11A (IntAct/BioGRID) [PMID 26496610]; RAD50 (IntAct/BioGRID) [PMID 17525332]; RAD9A (HPRD) [PMID 12049741]; RAI14 (IntAct/BioGRID) [PMID 34591612]; RB1 (IntAct/BioGRID) [PMID 17380128]; RBM25 (IntAct/BioGRID) [PMID 23178491]; RBM28 (IntAct/BioGRID) [PMID 34591612]; RCHY1 (BioGRID) [PMID 23449389]; REV3L (BioGRID) [PMID 18622427]; RHOBTB2 (IntAct/BioGRID) [PMID 25640309]; RNASEH2B (BioGRID) [PMID 35831314]; RNF20 (IntAct/BioGRID) [PMID 25640309].
CHEK2 interacts with RNF8 (IntAct/DIP/BioGRID) [PMID 22266820, 33016929]; RPRD1A (BioGRID) [PMID 35831314]; RPS27A (DIP) [PMID 22266820]; RRS1 (IntAct/BioGRID) [PMID 34591612]; RUVBL1 (IntAct/BioGRID) [PMID 23178491]; SEMA3A (HPRD) [PMID 12441400]; SF3B1 (IntAct/BioGRID) [PMID 23178491]; SF3B2 (IntAct/BioGRID) [PMID 23178491]; SF3B3 (IntAct/BioGRID) [PMID 23178491]; SFPQ (IntAct/BioGRID) [PMID 23178491]; SIAH2 (BioGRID) [PMID 26751770]; SIPA1L3 (IntAct/BioGRID) [PMID 34591612]; SIRT1 (BioGRID) [PMID 25361978]; SLC25A6 (IntAct/BioGRID) [PMID 25640309]; SMC1A (IntAct/BioGRID) [PMID 23178491]; SMC2 (IntAct/BioGRID) [PMID 23178491]; SMC3 (IntAct/BioGRID) [PMID 23178491]; SMC4 (IntAct/BioGRID) [PMID 23178491]; SNRPC (BioGRID) [PMID 35271311]; SPECC1 (IntAct/BioGRID) [PMID 34591612]; SPECC1L (IntAct/BioGRID) [PMID 34591612]; SPTBN2 (IntAct/BioGRID) [PMID 34591612]; SQSTM1 (BioGRID) [PMID 33545068]; SRPK1 (IntAct/BioGRID) [PMID 23602568]; SRPK2 (BioGRID) [PMID 26167880].
CHEK2 interacts with ST13 (BioGRID) [PMID 35831314]; ST14 (IntAct/BioGRID) [PMID 25640309]; STMN1 (IntAct/BioGRID) [PMID 25640309]; STRAP (IntAct/BioGRID) [PMID 18833288]; SV2A (BioGRID) [PMID 33961781]; SVIL (IntAct/BioGRID) [PMID 34591612]; SYNCRIP (IntAct/BioGRID) [PMID 23178491]; SYT2 (BioGRID) [PMID 33961781]; TARDBP (IntAct/BioGRID) [PMID 23178491]; TEX264 (IntAct/BioGRID) [PMID 26186194, 28514442, 33961781]; TLR3 (IntAct/BioGRID) [PMID 25640309]; TP53 (BIND/IntAct/BioGRID/HPRD) [PMID 10673501, 10710310, 10724175, 12810724, 12897801, 15862297 and 3 more]; TP53BP1 (IntAct/BioGRID) [PMID 17525332]; TP63 (IntAct/BioGRID) [PMID 28514442, 33961781]; TPR (IntAct/BioGRID) [PMID 23178491]; TRIM28 (BioGRID) [PMID 22496453]; TSSK1B (HPRD) [PMID 12556502]; UBA52 (DIP) [PMID 22266820]; UBB (DIP) [PMID 22266820]; UBC (IntAct/DIP) [PMID 22266820]; UBE2M (BioGRID) [PMID 28581483]; UBE2O (IntAct/BioGRID) [PMID 23178491]; UBR4 (IntAct/BioGRID) [PMID 23178491]; UBR5 (BioGRID) [PMID 17074762]; UBXN6 (BioGRID) [PMID 33961781].
CHEK2 interacts with USP39 (BioGRID) [PMID 30771428]; USP7 (IntAct/BioGRID) [PMID 23178491]; VCP (IntAct/BioGRID) [PMID 17525332, 29599191]; VHL (BioGRID) [PMID 22071692]; XRCC1 (IntAct) [PMID 18971944]; XRCC5 (IntAct/BioGRID) [PMID 15668230, 23178491]; XRCC6 (BioGRID) [PMID 15668230].
CHEK2 is in a complex with ASF1A (CORUM) [PMID 15664198]; ASF1B (CORUM) [PMID 15664198]; CHAF1B (CORUM) [PMID 15664198]; H3C1 (CORUM) [PMID 15664198]; H3C10 (CORUM) [PMID 15664198]; H3C11 (CORUM) [PMID 15664198]; H3C12 (CORUM) [PMID 15664198]; H3C2 (CORUM) [PMID 15664198]; H3C3 (CORUM) [PMID 15664198]; H3C4 (CORUM) [PMID 15664198]; H3C6 (CORUM) [PMID 15664198]; H3C7 (CORUM) [PMID 15664198]; H3C8 (CORUM) [PMID 15664198]; NASP (CORUM) [PMID 15664198]; ST13 (CORUM) [PMID 15664198].